citrate transport
Rattus norvegicus, Gene Ontology annotations

The directed movement of citrate, 2-hydroxy-1,2,3-propanetricarboxylate, into, out of or within a cell, or between cells, by means of some agent such as a transporter or pore.

Identifier: GO:0015746
Parent terms: is a tricarboxylic acid transport
Child terms with annotated genes: mitochondrial citrate transmembrane transport (1); citric acid secretion (1)
Aspect: biological process
Evidence codes: IBA biological aspect of ancestor; IDA direct assay; IEA electronic annotation; ISO sequence orthology

Genes annotated directly (5):
- Slc13a5 (solute carrier family 13 member 5): acts upstream of or within, ISO | involved in, IDA PMID:12177002; IDA PMID:16524379; IBA; ISO
- Slc13a3 (solute carrier family 13 member 3): involved in, IDA PMID:12177002; IDA PMID:16524379; IDA (has target start location external side of plasma membrane; has target end location cytoplasmic side of plasma membrane) PMID:9920886; IBA
- Slc35g1 (solute carrier family 35, member G1): involved in, IEA
- Slc13a2 (solute carrier family 13 member 2): involved in, IEA
- Sfxn5 (sideroflexin 5): involved in, IDA PMID:12150972; IBA

Further genes annotated to more specific terms (2):
Slc25a1, Umod
